KLF10 (Homo sapiens): relations recorded in curated interaction databases

KLF10 interacts with ANKHD1 (IntAct/BioGRID) [PMID 35140242]; ARID4B (IntAct/BioGRID) [PMID 35140242]; BOP1 (IntAct/BioGRID) [PMID 21900206]; BRMS1L (IntAct/BioGRID) [PMID 35140242]; CCNE1 (BioGRID) [PMID 25728284]; CDK2 (BioGRID) [PMID 25728284]; CDK6 (IntAct/BioGRID) [PMID 22094256]; CNBP (IntAct/BioGRID) [PMID 35140242]; CRIP2 (IntAct/BioGRID) [PMID 21900206]; CTBP1 (BioGRID) [PMID 36688959]; ECH1 (IntAct/BioGRID) [PMID 35140242]; FBXW7 (BioGRID) [PMID 29198712]; HIVEP1 (IntAct/BioGRID) [PMID 35140242]; IRF2BP1 (IntAct/BioGRID) [PMID 35140242]; IRF2BP2 (IntAct/BioGRID) [PMID 35140242]; IRF2BPL (IntAct/BioGRID) [PMID 35140242]; ITCH (BioGRID) [PMID 18278048]; KAT2B (IntAct/BioGRID) [PMID 24944246]; KDM5B (BioGRID) [PMID 20863814]; LENG1 (IntAct/BioGRID) [PMID 21900206]; MYC (IntAct/BioGRID) [PMID 21150319, 36424410]; MYH14 (IntAct/BioGRID) [PMID 35140242]; PIGC (IntAct/BioGRID) [PMID 21900206]; PML (BioGRID) [PMID 34795231]; RPL14 (IntAct/BioGRID) [PMID 21900206].
KLF10 interacts with SAP130 (IntAct/BioGRID) [PMID 35140242]; SF3B3 (IntAct/BioGRID) [PMID 21900206]; SIAH1 (BioGRID) [PMID 12072443, 25728284]; SIN3A (IntAct/BioGRID) [PMID 11438660, 24944246]; SINHCAF (IntAct/BioGRID) [PMID 35140242]; SNHG29 (BioGRID) [PMID 21900206]; SP1 (IntAct/BioGRID/HPRD) [PMID 10976766, 15087465]; SUDS3 (IntAct/BioGRID) [PMID 35140242]; TFAP2A (IntAct) [PMID 24835590]; TNS1 (IntAct/BioGRID) [PMID 21900206]; TOP3B (BioGRID) [PMID 35748872]; TP53 (IntAct) [PMID 20227041]; TPM3 (IntAct/BioGRID) [PMID 35140242]; TPM4 (IntAct/BioGRID) [PMID 35140242]; TULP3 (IntAct/BioGRID) [PMID 23414517]; TYK2 (BioGRID) [PMID 21471442]; XRCC1 (IntAct/BioGRID) [PMID 35140242]; ZNF512B (BIND/IntAct/BioGRID) [PMID 15231748].
KLF10 is in a complex with BACH1 (CORUM) [PMID 16101586]; ERCC3 (CORUM) [PMID 16101586]; GJB6 (CORUM) [PMID 16101586]; MXI1 (CORUM) [PMID 16101586]; PSMC3 (CORUM) [PMID 16101586]; SMAD9 (CORUM) [PMID 16101586]; TGFBI (CORUM) [PMID 16101586].